# hsa-miR-25-5p

Organism: Homo sapiens
Source: DIANA-TarBase v9

Targets supported by HITS-CLIP (121):
ABL2, ADD1, ANKRD13C, ANP32B, ANTXR2, AOX1, AP1B1, ARFGEF2, BPNT2, CCDC97, CKAP5, CLASP1, CNIH1, CNOT1, CXCR4, DAAM1, DDX50, DERL1, DOCK1, DTL, ECPAS, EID2, ENSG00000258064, ENSG00000285942, ENSG00000285953,
ENSG00000286268, ENSG00000288894, ENSG00000289027, ENSG00000289720, ENSG00000291303, EPHB4, EPHX1, ERMP1, FAABTP, FAM234A, FBXO21, FGD1, FKBP15, FLAD1, GEMIN5, GMEB2, GREB1, HEATR6, HECTD4, HELZ, HERC1, HOMEZ, INTS2, INTS8, IQGAP3,
ITCH, KIAA1217, KIF20B, KIF3B, KPNA1, KRIT1, LAS1L, LEPROT, LRRC57, MAPK6, MED16, MRPS2, OGT, ORC1, PAN3, PBK, PDS5A, PEDS1, PEDS1-UBE2V1, PELO, PIK3CB, POLH, POLR3K, PRAG1, PRMT1,
PRRC2B, RAB10, RAN, RB1CC1, RBM14, RC3H1, RNF26, SEC24B, SLC12A6, SLC25A43, SLC4A7, SLCO3A1, SMARCAD1, SOX9, SPAG5, STAM2, STC1, STYX, TBL1XR1, TCEAL9, TFAP2C, TGFBR1, THOC2, TIMP2, TLCD4,
TLCD4-RWDD3, TLCD5, TMEM63B, TNFRSF1A, TOP2A, TRAF2, TRAPPC10, TRAPPC11, UBE3A, UIMC1, USP32, WDFY3, WWP1, XPOT, YIPF5, YWHAH, ZMYM4, ZNF608, ZNF652, ZNF768, ZZZ3

Targets supported by HITS-CLIP, PAR-CLIP (80):
SETD5, AFF4, EIF3A, SMAD2, RCC2, SPIN1, CDC42EP1, RNF213, GATA3, SMARCD2, GTF3C2, DCAF7, SPTAN1, ZNF384, CCDC117, ZFP36L2, WIPI2, CBLL1, KDM6A, UBE4A, CRTC2, RPS6, KDM2A, HIF1A, EIF3E,
MED14, TRRAP, BLTP2, RBM12, AHDC1, LARP4B, SRRM2, EIF3B, LASP1, ADAR, TUBB, FLNA, PHRF1, PSMD2, RNF14, SETD2, NDST1, PABPC4, DENND4B, BCOR, ARID1B, IRF2BPL, ADAM10, SLC6A6, BLTP1,
TRPC4AP, ARID1A, DOLPP1, ZNRF3, ENTREP3, TBC1D16, USP10, NUP188, ACACA, ZNF219, HUWE1, PCDH1, BIRC6, SMAD3, LMNB1, WDR26, BAP1, SLC7A5, CAPZA1, H6PD, DBN1, ACTB, EFNA1, RNASEK, MBOAT7,
RASAL2, ZDHHC9, TOB2, GBF1, ADIPOR2

Targets supported by PAR-CLIP (1715):
AAGAB, AAK1, AARS1, ABCC10, ABHD12, ABHD2, ABL1, ABR, ACBD4, ACD, ACLY, ACO2, ACSL4, ACTN1, ACTN4, ACVR1B, ADARB1, ADGRA2, ADGRE5, ADGRL1, ADISSP, ADNP, ADNP2, ADRM1, AGAP3,
AGBL5, AGO2, AHCY, AHCYL2, AHNAK, AK2, AKAP12, AKAP13, AKAP8L, AKNA, AKT1, AKT1S1, ALAS1, ALDH2, ALG12, ALG3, ALKBH5, AMBRA1, AMDHD2, AMMECR1, AMMECR1L, AMOTL1, AMOTL2, AMPD3, ANKLE2,
ANKRD11, ANKRD12, ANKRD13D, ANKRD27, ANKRD40, ANKS1A, ANO1, ANO8, ANP32A, ANXA11, AP1G1, AP1G2, AP1M1, AP2A1, AP5B1, APEH, APEX1, APOBEC3F, AQR, ARAP1, ARAP3, ARF1, ARF3, ARF6, ARFIP2,
ARHGAP1, ARHGAP17, ARHGAP35, ARHGEF17, ARHGEF18, ARHGEF19, ARID2, ARID5B, ARIH1, ARIH2, ARK2N, ARL6IP1, ARPC5, ARPP19, ARRB1, ARRB2, AS3MT, ASB6, ASCC2, ASCC3, ASH1L, ASNS, ASPH, ASS1, ATAD2,
ATF7IP, ATG5, ATG9A, ATN1, ATP13A1, ATP13A2, ATP1A1, ATP1A3, ATP2A2, ATP2A3, ATP5F1B, ATP6V1H, ATP9A, ATXN1L, ATXN2L, ATXN7-1, ATXN7L3, AUP1, AURKAIP1, AXIN1, B4GALNT1, B4GALNT3, B4GALT2, B4GALT3, B4GALT5,
BACH1, BAG1, BAG3, BAG4, BAG6, BAHCC1, BAHD1, BAZ1B, BAZ2A, BBC3, BCAR1, BCCIP, BCL11B, BCL2L1, BCL7C, BCL9L, BEND3, BHLHE40, BHLHE41, BICD2, BID, BIRC5, BLCAP, BMP2K, BMP7,
BNIP3, BRAF, BRAP, BRD10, BRD4, BRF2, BRPF1, BSDC1, BSG, BSPRY, BTBD7, BUD31, BYSL, C11orf68, C1RL, C21orf58, C22orf39, C2orf76, C6orf132, C8orf33, C9orf78, CABIN1, CACTIN, CALM3, CAMSAP1,
CAMTA1, CAMTA2, CAND1, CANT1, CAPN15, CAPN2, CAPNS1, CAPRIN1, CAPZB, CARD10, CARD8, CARHSP1, CARM1, CARS1, CASC3, CASKIN2, CASP2, CAV1, CAVIN1, CBFA2T2, CBFB, CBX1, CBX2, CBX5, CBX6,
CCAR2, CCDC3, CCHCR1, CCNA2, CCNB1, CCND1, CCND2, CCNDBP1, CCNK, CCNL2, CCR6, CCT3, CD48, CD81, CDC20, CDC25A, CDC25B, CDC37, CDC42BPA, CDC42EP4, CDC42SE1, CDC5L, CDCA5, CDCA7, CDH1,
CDH3, CDK12, CDK13, CDK16, CDK19, CDK4, CDKN1B, CDS1, CDS2, CEBPB, CELF1, CELSR2, CEP170B, CEP350, CEP85, CERS2, CFL1, CHAMP1, CHCHD3, CHD2, CHD3, CHD4, CHERP, CHPF, CHST11,
CHST3, CHSY1, CHTF18, CHTF8, CIAPIN1, CIC, CIZ1, CKB, CKS2, CLCF1, CLPTM1, CLTC, CLU, CLUH, CMIP, CMTM4, CNKSR3, CNN2, CNN3, CNNM2, CNOT12, CNOT3, CNOT6, CNP, CNTROB,
COASY, COIL, COL12A1, COL19A1, COL5A2, COL6A1, COL6A2, COPG1, COPS2, COPS4, COPZ1, COX10, COX5B, CPEB4, CPLX1, CPNE1, CPNE3, CPOX, CPSF1, CPSF7, CRAMP1, CRAT, CREBBP, CRIM1, CRKL,
CRLF1, CRTC1, CSDE1, CSE1L, CSNK1D, CSPP1, CSRNP1, CST3, CSTF1, CSTF3, CTBP1, CTBP2, CTDSP1, CTDSP2, CTDSPL, CTNNA1, CTNND1, CTPS1, CTU1, CUEDC1, CUX1, CYB561, CYB5B, CYB5D1, CYB5R5,
CYCS, CYFIP1, CYFIP2, CYP51A1, CYRIB, CYTH2, DAB2IP, DAG1, DAXX, DAZAP1, DBNDD1, DBP, DBT, DCAF1, DCAF10, DCAF11, DCAF16, DCAF8, DCBLD2, DCHS1, DCLRE1B, DCP2, DCTN2, DCTN5, DCTPP1,
DCUN1D3, DDA1, DDB1, DDIT4, DDOST, DDR1, DDX18, DDX24, DDX39B, DDX3X, DDX54, DEAF1, DEDD2, DENND1A, DEPDC1, DHCR24, DHCR7, DHRS3, DHX34, DHX8, DHX9, DIAPH1, DIAPH2, DIS3, DIS3L2,
DKK1, DLX1, DLX2, DLX4, DMWD, DNAAF5, DNAJB4, DNAJC13, DNAJC16, DNAJC6, DNM2, DNMT1, DNMT3B, DOCK6, DOLK, DOT1L, DPP9, DPYD, DRAP1, DRG1, DSP, DST, DTNA, DTWD2, DUS1L,
DUSP16, DUSP5, DUSP7, DUSP8, DVL2, DYNC1H1, DYNLL2, DYNLRB1, DYRK1A, E2F1, E2F2, EAF1, EAPP, ECE1, EDC4, EEF1A2, EEF1G, EEF2, EEIG1, EEIG2, EFCAB14, EFHD2, EGFR, EGR1, EGR2,
EHD4, EHMT2, EI24, EIF1, EIF2AK1, EIF2B1, EIF2B2, EIF3D, EIF3H, EIF3L, EIF4EBP2, EIF4G1, EIF4G2, EIF5A, EIF6, ELF2, ELF4, ELFN2, ELK1, ELK3, ELOA, ELOF1, ELOVL1, EMP3, ENO1,
ENSG00000198211, ENSG00000250644, ENSG00000254692, ENSG00000263020, ENSG00000284292, ENSG00000285304, EP300, EPB41, EPHA2, EPHB1, EPN1, EPPK1, EPS8L2, ERAL1, ERBB2, ERC1, ERF, ERP29, ERV3-1, ESD, ESYT1, ETF1, ETNK1, ETV1, ETV4,
EXTL3, F11R, F2R, F2RL1, FADS3, FAM120A, FAM171A1, FAM193B, FAM204A, FAM53B, FARSA, FASN, FAT1, FBN1, FBRS, FBRSL1, FBXL16, FBXL17, FBXL19, FBXO27, FBXO28, FBXO31, FBXO41, FEM1A, FEZ2,
FGFR1, FGFR4, FGFRL1, FHIP1B, FHIP2B, FHL1, FHOD1, FIBCD1, FIZ1, FKBP1A, FKBP1B, FKBP8, FLNB, FLNC, FLYWCH1, FMNL2, FMR1, FNBP4, FNDC3B, FOSL2, FOXC1, FOXJ2, FOXM1, FOXN3, FOXP1,
FOXRED2, FPGS, FRMD6, FRS2, FSCN1, FST, FTSJ3, FUBP3, FXR2, G3BP1, G3BP2, GABARAP, GAL, GALNT10, GANAB, GAPDH, GAS2L1, GATA2, GATAD2A, GATAD2B, GCAT, GCN1, GDI1, GEM, GEMIN8,
GGA1, GID8, GIGYF1, GIT1, GJB3, GLE1, GLI2, GLS, GNA11, GNB1, GNB2, GNL3, GNL3L, GNPTG, GORASP2, GOT1, GOT2, GPAM, GPATCH2L, GPATCH8, GPBP1, GPBP1L1, GPI, GPR108, GPR137B,
GPR153, GPR161, GPRC5A, GPS1, GPT2, GRB10, GRB2, GRHL1, GRIN2B, GRIN2D, GRK2, GRK6, GRSF1, GRWD1, GSE1, GSPT1, GSR, GTF2F1, GTF2H3, GTF3C1, GTPBP2, GUF1, GYS1, H1-2, H2AC21,
H2BC21, H2BC9, H3C1, H3C10, HAUS8, HBEGF, HCFC1, HDAC5, HDAC7, HDDC3, HDGF, HDHD3, HEG1, HELZ2, HES2, HIC2, HIF1AN, HINT1, HIP1, HIPK1, HIPK2, HIST1H3B, HIVEP1, HJURP, HLA-DQA1,
HM13, HMGA1, HMGXB3, HMGXB4, HMMR, HNRNPC, HNRNPDL, HNRNPL, HNRNPR, HNRNPU, HNRNPUL1, HOXA3, HOXA7, HOXB6, HPS1, HS2ST1, HS3ST1, HSDL1, HSP90AB1, HSP90B1, HSPA4, HSPG2, HSPH1, HTR7, HYCC2,
HYOU1, IDS, IER3, IER5, IER5L, IFIT2, IFRD2, IGDCC4, IGLL5, IGSF9, ILF3, INF2, INO80, INO80D, INPPL1, INSR, INTS1, INTS3, INTS5, IPCEF1, IPO5, IPO7, IPO8, IQCE, IRAK1,
IRF2BP2, IRS1, IRS2, ISCU, ITGA3, ITGA5, ITGAV, ITGB4, ITPK1, ITPKB, ITPKC, ITPRID2, JAKMIP3, JARID2, JMJD1C, JPH1, JPT2, JUN, JUNB, JUP, KANK1, KANSL1, KARS1, KAT6B, KBTBD4,
KBTBD6, KCNC4, KCNJ12, KCNK1, KCNN1, KCNN4, KCTD1, KCTD12, KCTD2, KCTD20, KCTD21, KDELR1, KDM5C, KDM6B, KHDRBS1, KHNYN, KHSRP, KIAA0513, KIAA0753, KIAA0930, KIAA1191, KIAA1328, KIF18B, KIF1B, KIF1C,
KIF26A, KIF3A, KIF5B, KLC2, KLF12, KLF13, KLF16, KLF4, KLF5, KLHDC10, KLHL15, KLHL18, KLK10, KMT2A, KMT2B, KMT2D, KMT2E, KNL1, KPNA2, KPNA3, KPNA6, KPNB1, KRR1, KRT19, LAMA5,
LAMB2, LAMC1, LAMP2, LARP4, LARS2, LCLAT1, LCOR, LIAT1, LIMK1, LIMS3, LIMS4, LIN54, LINC02693, LINGO1, LITAF, LLGL1, LLGL2, LMAN2, LMNA, LMX1B, LNPEP, LPCAT1, LRP10, LRP3, LRPPRC,
LRRC3, LRRC8A, LRRC8E, LRRN2, LRWD1, LSM14A, LSR, LTAP1, LTBP3, LTBP4, LURAP1L, LUZP1, LYPD4, LZTS2, MAEA, MAF, MAFG, MAFK, MALL, MAML1, MAP1A, MAP1S, MAP3K14, MAP3K21, MAP3K7,
MAP3K9, MAP4, MAP4K4, MAP7D1, MAPK1, MAPK3, MAPK8, MAPK8IP3, MAPKAPK2, MAPKBP1, MARCHF8, MARK2, MARK4, MAST2, MAT2A, MAVS, MAX, MAZ, MBD1, MBD6, MBNL1, MBTPS1, MC1R, MCC, MCL1,
MCM10, MCM2, MCM3, MCM5, MCM6, MCMBP, MCRS1, MDH1, MDN1, MED12, MED13L, MED15, MED8, MED9, MEF2B, MEF2D, MEGF8, MELTF, MEPCE, METTL25B, MEX3C, MFAP3, MFAP3L, MGA, MGAT4B,
MGAT5, MGRN1, MID1, MIDEAS, MIDN, MIEF1, MIER1, MKS1, MLEC, MLH1, MLLT1, MLLT10, MMD, MMP15, MMS22L, MN1, MNT, MOB1A, MOB3A, MOGS, MON1B, MOSMO, MOV10, MPRIP, MPV17L2,
MRPL24, MRPL4, MRPL53, MRPL9, MRPS23, MRPS35, MRTFA, MRTFB, MSANTD4, MSH6, MSL1, MSRB1, MSX1, MT-ATP6, MT-CYB, MT-ND2, MT-ND4, MTCH1, MTCL1, MTCL2, MTHFD1L, MTHFD2, MTMR12, MTMR4, MTOR,
MTPN, MTSS2, MVD, MXD4, MYBL2, MYC, MYCBP2, MYH14, MYH9, MYO19, MYO1C, MYO9A, MYO9B, MZT1, N4BP2, N4BP3, NACC1, NAIF1, NANP, NAT10, NAV1, NCAPD2, NCAPD3, NCKAP5L, NCOA4,
NCOA5, NCOR1, NDUFA12, NDUFB10, NDUFV1, NECTIN2, NECTIN3, NEDD9, NEK9, NELFA, NES, NET1, NEU3, NEURL4, NF1, NF2, NFATC1, NFATC2, NFATC3, NFE2L1, NFIA, NFIB, NFIC, NFIX, NFRKB,
NHSL3, NIPA1, NISCH, NKD1, NKIRAS2, NKX6-1, NLGN2, NLN, NME1, NME3, NOB1, NOC2L, NOCT, NOL4L, NOL6, NOLC1, NOTCH1, NOTCH3, NPAT, NPM1, NPW, NR1D1, NR3C1, NR4A1, NRBP1,
NRDC, NRDE2, NRF1, NSD1, NSD3, NT5C2, NT5DC2, NTMT1, NUDT3, NUFIP2, NUMA1, NUMB, NUP153, NUP155, NUP210, NUP62, NWD1, NXF1, OAS3, OAZ1, OGFR, ONECUT3, ORMDL1, OSER1, OSR2,
OTUB2, OTUD1, OTUD5, PA2G4, PABPN1, PACS2, PAFAH1B2, PAIP2, PAK6, PALLD, PALM2AKAP2, PANK3, PANX1, PAPOLA, PARD3, PARP1, PARP6, PASK, PATL1, PATZ1, PAXIP1, PCBP1, PCBP2, PCGF2, PCNX3,
PDAP1, PDE3B, PDIA4, PDK2, PDLIM2, PDLIM5, PDLIM7, PDPK1, PDZD8, PEAK1, PEG10, PELP1, PER1, PERP, PES1, PEX14, PEX19, PEX6, PFDN1, PFKP, PFN1, PGAM1, PGD, PHACTR2, PHACTR4,
PHB1, PHB2, PHF2, PHLDA1, PHLDA2, PHLDA3, PIDD1, PIEZO1, PIGT, PIK3C2A, PIK3C3, PIK3R2, PIM1, PIP4K2A, PIP5K1C, PITPNA, PITPNM1, PITPNM2, PKD1, PKM, PKNOX1, PLA2G6, PLAAT3, PLAGL2, PLBD2,
PLCB3, PLCD3, PLCXD1, PLD3, PLEC, PLEKHA2, PLEKHA7, PLEKHG4, PLEKHG5, PLEKHM2, PLK1, PLK2, PLOD1, PLOD3, PLPP3, PLSCR3, PLTP, PLXNA1, PLXNA3, PLXNB2, PLXND1, PMP22, PNO1, PNP, PNPLA6,
POGZ, POLD1, POLDIP2, POLE, POLE3, POLG, POLM, POLR1A, POLR3H, POM121, POM121C, POP1, POU2F2, PPA2, PPARD, PPARGC1B, PPFIA3, PPIG, PPM1K, PPP1CA, PPP1R10, PPP1R13L, PPP1R15B, PPP1R35, PPP2R1A,
PPP2R2A, PPP2R5E, PPP3CA, PPP6C, PPP6R1, PPTC7, PRICKLE3, PRKACA, PRKDC, PRMT2IP, PRPF19, PRPF39, PRPF6, PRPF8, PRR11, PRR12, PRR14L, PRRC2A, PRSS53, PRUNE1, PSD2, PSMB2, PSMB6, PSMC5, PSMD3,
PSPC1, PTBP3, PTCH2, PTK7, PTMS, PTOV1, PTPN14, PTPN21, PTPRF, PTPRN2, PTPRS, PTTG1, PUDP, PUF60, PUM1, PUS1, PVR, PXN, PYGB, PYM1, QARS1, QKI, QTRT2, R3HDM1, R3HDM2,
RAB11FIP1, RAB11FIP4, RAB11FIP5, RAB12, RAB21, RAB35, RAB37, RAB3B, RAB3D, RABEP1, RABGAP1, RACK1, RAD23A, RAF1, RAI1, RANBP10, RANBP3, RANGAP1, RAP1GAP2, RAPGEF1, RAPGEF3, RARA, RAVER1, RBBP6, RBCK1,
RBM15B, RBM26, RBM38, RBM4, RBM6, RBMX, RC3H2, RCC1L, RCOR1, RDH13, REEP4, REPIN1, REPS1, RERE, REXO1, RFLNB, RFX1, RGS3, RHBDF2, RHOF, RHOU, RIC1, RMND5A, RND3, RNF11,
RNF111, RNF121, RNF126, RNF166, RNF168, RNF216, RNF38, RNF40, RNF41, RNPEPL1, RNPS1, RPA1, RPAP1, RPF1, RPL13A, RPL23, RPL28, RPL37, RPL37A, RPL38, RPL8, RPRD1A, RPRD2, RPS11, RPS13,
RPS16, RPS23, RPS28, RPS4X, RRBP1, RREB1, RRN3, RTL6, RUBCN, S100A11, SACK1G, SACK1H, SACS, SAE1, SAMD1, SAMD4B, SASS6, SATB1, SBF1, SBK1, SBNO2, SCAF1, SCAF4, SCAMP1, SCAMP4,
SCD, SCGB2B2, SCRIB, SCRN1, SDC3, SEC14L1, SEC24C, SEC61A1, SEH1L, SELENON, SEMA6B, SEPTIN9, SERF2, SERINC2, SERPINB6, SERPINB9, SERPINE1, SERPINE2, SERPINH1, SERTAD1, SERTAD2, SERTAD3, SESN2, SET, SETD1A,
SETD1B, SETD7, SETDB1, SF1, SF3A1, SF3B3, SFN, SFPQ, SFSWAP, SGK3, SH2B1, SH2B2, SH2D4A, SH3GL1, SH3KBP1, SH3PXD2B, SHANK3, SHC1, SHKBP1, SHPK, SHROOM3, SIK3, SIM2, SIN3A, SIPA1,
SIPA1L3, SKI, SKIC2, SLC11A2, SLC16A3, SLC17A9, SLC19A2, SLC25A29, SLC29A2, SLC29A4, SLC2A1, SLC35A2, SLC35F6, SLC37A4, SLC38A12, SLC39A1, SLC39A10, SLC39A14, SLC3A2, SLC43A2, SLC46A1, SLC4A2, SLC4A3, SLC52A2, SLC7A1,
SLC7A6, SLC9A1, SLC9A5, SLCO5A1, SLK, SLU7, SLX4, SMAD4, SMAD5, SMARCA4, SMARCC2, SMG1, SMG5, SMG7, SMG8, SMG9, SMIM15, SMIM7, SMTN, SMURF2, SNAPC2, SNAPC4, SNRNP200, SNRNP70, SNRPB,
SNTB2, SNX5, SOCS1, SOCS7, SOX4, SP3, SPAG7, SPATA2, SPCS3, SPDEF, SPEN, SPNS1, SPPL3, SPRY4, SPSB3, SPTBN1, SRBD1, SRCAP, SREBF1, SREBF2, SRI, SRM, SRP19, SRP68, SRPK2,
SRPRA, SRRM1, SRRT, SSBP3, SSBP4, SSH1, SSH2, SSR2, SSR3, ST14, STAG1, STARD3NL, STARD7, STAT2, STAT6, STAU2, STIM2, STK38, STMN1, STOML2, STT3B, STXBP1, SUDS3, SUFU, SUGP2,
SUN2, SUPT16H, SUPT5H, SUPT6H, SYNGAP1, SYT7, SZT2, TAB2, TAB3, TAF1, TAF3, TAF4, TAFAZZIN, TANC2, TAOK2, TAPBP, TARDBP, TBC1D1, TBC1D10A, TBC1D10B, TBC1D13, TBC1D22B, TBC1D2B, TBCB, TBKBP1,
TBX15, TBXA2R, TCF12, TCF25, TCF3, TCF7L2, TEAD1, TEAD2, TENT4A, TESPA1, TET3, TFAP4, TFDP1, TFDP2, TGOLN2, THAP4, THRA, THRAP3, TIAL1, TIGAR, TIMM22, TINAGL1, TJP3, TKT, TLCD3A,
TLE1, TLN1, TLNRD1, TMBIM6, TMC4, TMEM106C, TMEM11, TMEM127, TMEM132A, TMEM179B, TMEM18, TMEM184B, TMEM201, TMEM203, TMEM205, TMEM245, TMEM259, TMEM94, TMPO, TMPPE, TMUB1, TMUB2, TNFRSF21, TNK2, TNKS,
TNPO1, TNPO2, TNRC18, TNRC6A, TNRC6B, TOMM34, TONSL, TOPORS, TOX4, TP53, TP53BP2, TPR, TPRA1, TRAF3IP2, TRAF4, TRAF7, TRAK1, TRAM1, TRAM2, TRAPPC13, TRAPPC14, TRAPPC9, TRIB1, TRIB3, TRIM11,
TRIM25, TRIM26, TRIM28, TRIM33, TRIM4, TRIM52, TRIM8, TRIO, TRIP12, TRIP6, TROAP, TRPC7, TSC22D1, TSC22D2, TSC22D4, TSEN34, TSG101, TSLIG3A, TSPAN9, TTBK2, TTC3, TTI1, TTLL12, TTPAL, TUBA4A,
TULP4, TUT1, TWF2, TXNL1, TXNRD1, TYK2, U2AF2, UBA1, UBA52, UBALD2, UBAP2, UBAP2L, UBB, UBE2C, UBE2K, UBE2O, UBE2W, UBE2Z, UBFD1, UBIAD1, UBL7, UBN1, UBN2, UBQLN4, UBR4,
UBXN4, UCP2, UFL1, UMPS, UNC5B, UPF1, UQCRQ, URB2, USF2, USF3, USP14, USP19, USP20, USP22, USP24, USP31, USP36, USP42, USP54, USPL1, VARS1, VCL, VCP, VIPAS39, VMA12,
VPS11, VPS18, VPS36, VPS39, VPS4A, VSIR, VTA1, VTI1B, WAC, WASF1, WASF2, WASF3, WASL, WBP11, WDR24, WDR33, WDR45B, WDR46, WDR76, WDR89, WEE1, WHAMM, WNK2, WRAP53, WWC1,
XAB2, XBP1, XPO1, XRN1, XRRA1, YAP1, YBX2, YTHDF3, YWHAB, YWHAE, YWHAQ, ZBED3, ZBED4, ZBED6, ZBTB11, ZBTB2, ZBTB20, ZBTB21, ZBTB22, ZBTB24, ZBTB34, ZBTB4, ZBTB43, ZBTB46, ZBTB7A,
ZBTB7B, ZC3H13, ZC3H14, ZC3H18, ZC3H3, ZC3H4, ZC3H7B, ZC3HAV1, ZC3HC1, ZCCHC14, ZDHHC12, ZDHHC8, ZER1, ZFHX3, ZFHX4, ZFP36, ZFP36L1, ZFR, ZFYVE26, ZHX2, ZKSCAN1, ZMIZ1, ZMYM1, ZMYM3, ZNF121,
ZNF142, ZNF251, ZNF264, ZNF318, ZNF324, ZNF335, ZNF358, ZNF385A, ZNF410, ZNF451, ZNF48, ZNF503, ZNF507, ZNF518A, ZNF526, ZNF532, ZNF551, ZNF552, ZNF574, ZNF579, ZNF581, ZNF586, ZNF592, ZNF598, ZNF609,
ZNF629, ZNF701, ZNF703, ZNF706, ZNF805, ZNF827, ZNF883, ZNFX1, ZSCAN32, ZSWIM1, ZSWIM4, ZSWIM6, ZSWIM8, ZYX, ZZEF1
